Transcription factor: SSU72 (SSU72 homolog, RNA polymerase II CTD phosphatase) (part 1 of 2)
Species: Homo sapiens
Database: TFLink, small- and large-scale evidence

Targets (6391):
AAAS, AAGAB, AAMDC, AAMP, AAR2, AARD, AARSD1, ABCA3, ABCA4, ABCA5, ABCA7, ABCB1, ABCB7, ABCB8, ABCB9, ABCC12, ABCD3, ABCD4, ABHD1, ABHD10, ABHD11, ABHD12, ABHD14B, ABHD16A, ABHD16B,
ABHD17B, ABHD17C, ABHD18, ABHD2, ABHD3, ABHD4, ABHD5, ABI3, ABLIM1, ABLIM2, ABR, ABRAXAS1, ABRAXAS2, ABT1, ABTB3, ACAA2, ACACA, ACAD8, ACADM, ACAP1, ACAP2, ACAP3, ACBD3, ACBD4, ACBD5,
ACBD7, ACCS, ACE, ACHE, ACKR2, ACLY, ACOT11, ACOT13, ACOT2, ACOT7, ACOX1, ACOX3, ACP2, ACP3, ACP7, ACSF2, ACSL1, ACSL3, ACSM1, ACSS2, ACTB, ACTG1, ACTMAP, ACTN1, ACTN2,
ACTN3, ACTN4, ACTR1B, ACTR3, ACVR1, ACVR1C, ACVR2A, ACY1, ACYP2, ADA2, ADAM11, ADAM15, ADAM17, ADAM22, ADAM28, ADAM29, ADAM33, ADAMTS1, ADAMTS14, ADAMTS16, ADAMTS19, ADAMTS3, ADAMTS5, ADAMTS6, ADAMTS8,
ADAMTSL1, ADAP1, ADAP2, ADARB2, ADAT2, ADAT3, ADCY1, ADD1, ADD3, ADGRA3, ADGRB3, ADGRE3, ADGRF3, ADGRL2, ADGRL3, ADH6, ADIPOR2, ADK, ADNP, ADNP2, ADO, ADORA2A, ADPGK, ADRA1D, AEBP2,
AEN, AFDN, AFF1, AFF4, AFG2A, AFG3L2, AFMID, AFP, AGAP3, AGBL5, AGER, AGK, AGO3, AGPAT5, AGRN, AHCTF1, AHCYL2, AHNAK, AHSA2P, AIDA, AIMP2, AJUBA, AK5, AK6, AKAP1,
AKAP10, AKAP12, AKAP13, AKAP17A, AKAP19, AKAP3, AKAP7, AKAP8, AKAP9, AKIP1, AKIRIN1, AKIRIN2, AKNA, AKR1A1, AKT3, AKTIP, ALDH16A1, ALDH18A1, ALDH1A1, ALDH1A2, ALDH1A3, ALDH1L2, ALDH3A1, ALDH3A2, ALDH6A1,
ALDOA, ALDOC, ALG1, ALG10, ALG10B, ALG13, ALG3, ALG5, ALG6, ALG8, ALKBH1, ALKBH2, ALKBH3, ALKBH5, ALKBH7, ALKBH8, ALOXE3, ALPL, ALYREF, AMACR, AMBRA1, AMD1, AMDHD2, AMH, AMIGO2,
AMIGO3, AMN, AMOTL2, AMPD2, AMPD3, AMZ2, ANAPC11, ANAPC13, ANAPC15, ANAPC16, ANAPC5, ANGEL1, ANGEL2, ANGPT1, ANGPTL4, ANK2, ANK3, ANKDD1A, ANKHD1, ANKHD1-EIF4EBP3, ANKIB1, ANKMY1, ANKRD10, ANKRD16, ANKRD17,
ANKRD18A, ANKRD18B, ANKRD23, ANKRD24, ANKRD26, ANKRD27, ANKRD28, ANKRD31, ANKRD36, ANKRD36B, ANKRD39, ANKRD45, ANKRD50, ANKRD6, ANKRD65, ANKS1A, ANKS1B, ANKS3, ANKUB1, ANLN, ANO1, ANO10, ANO6, ANO8, ANP32B,
ANP32E, ANTXR2, ANXA1, ANXA3, AOPEP, AP1G1, AP1G2, AP1S1, AP1S3, AP2A1, AP2A2, AP2B1, AP2M1, AP3B1, AP3B2, AP3M1, AP3M2, AP3S2, AP4E1, AP4S1, AP5M1, AP5Z1, APBA3, APBB2, APBB3,
APC, APEH, APELA, APEX1, APH1A, APH1B, APIP, APMAP, APOBEC3C, APOBEC3D, APOBEC3F, APOBEC3G, APOE, APOL2, APOL3, APOLD1, APP, APPL1, APPL2, APRT, APTX, AQP3, AQP4, AQP7, AQR,
ARAP1, ARC, AREL1, ARF3, ARF4, ARF5, ARFGAP2, ARFGEF2, ARFGEF3, ARFIP1, ARFRP1, ARHGAP12, ARHGAP17, ARHGAP18, ARHGAP26, ARHGAP27, ARHGAP29, ARHGAP32, ARHGAP40, ARHGAP42, ARHGAP44, ARHGAP9, ARHGDIA, ARHGEF1, ARHGEF10,
ARHGEF11, ARHGEF16, ARHGEF17, ARHGEF19, ARHGEF2, ARHGEF28, ARHGEF3, ARHGEF37, ARHGEF39, ARHGEF40, ARHGEF7, ARID1B, ARID2, ARID3A, ARID3B, ARID4A, ARID4B, ARID5A, ARIH1, ARK2N, ARL13B, ARL14EP, ARL14EPL, ARL15, ARL2BP,
ARL4A, ARL5A, ARL6, ARL6IP4, ARL6IP6, ARL9, ARMC10, ARMC12, ARMC6, ARMC7, ARMC8, ARMC9, ARMH1, ARMH3, ARMH4, ARNT2, ARPC3, ARPC4, ARPC4-TTLL3, ARPC5, ARPC5L, ARRDC2, ARRDC3, ARSG, ARSJ,
ART3, ARTN, ARVCF, ASAP3, ASB1, ASB3, ASCC1, ASCC2, ASCC3, ASDURF, ASF1B, ASGR1, ASH2L, ASIC1, ASIC2, ASNS, ASNSD1, ASPHD2, ASRGL1, ASTN1, ASXL1, ATAD2, ATAD2B, ATAD3A, ATAD3B,
ATF1, ATF6, ATF7, ATF7IP, ATF7IP2, ATG10, ATG16L1, ATG16L2, ATG2A, ATG2B, ATG3, ATG5, ATIC, ATL1, ATL2, ATM, ATN1, ATOH1, ATOSA, ATP10B, ATP11C, ATP13A1, ATP13A3, ATP1B1, ATP1B3,
ATP23, ATP2A2, ATP2A3, ATP2B4, ATP2C1, ATP2C2, ATP4A, ATP5F1A, ATP5F1D, ATP5F1E, ATP5ME, ATP5MF, ATP5MF-PTCD1, ATP5MJ, ATP5PF, ATP5PO, ATP6V0A1, ATP6V0A4, ATP6V0B, ATP6V0D1, ATP6V0D2, ATP6V0E2, ATP6V1A, ATP6V1C1, ATP6V1G2,
ATP6V1H, ATP8B1, ATP8B4, ATP9B, ATRIP, ATRN, ATRNL1, ATXN10, ATXN2, ATXN2L, ATXN7L1, ATXN7L3, AUNIP, AUP1, AURKAIP1, AURKB, AURKC, AUTS2, AVEN, AVPI1, AXIN2, AXL, AZI2, AZIN1, B2M,
B3GALT5, B3GALT6, B3GLCT, B3GNT7, B4GALNT2, B4GALT4, B4GALT5, B4GALT6, B4GAT1, B9D1, BAALC, BABAM2, BACE1, BACH1, BACH2, BAG3, BAHD1, BAIAP2L1, BAMBI, BANF1, BANP, BAP1, BARD1, BARHL1, BARX1,
BASP1, BATF2, BAZ2B, BBC3, BBIP1, BBLN, BBOF1, BBS1, BBS4, BBS9, BBX, BCAM, BCAR1, BCAR3, BCAS2, BCAS4, BCAT2, BCKDHB, BCL10, BCL2L1, BCL2L14, BCL3, BCL6B, BCL7C, BCL9,
BCLAF1, BCOR, BCR, BDH1, BDP1, BEND5, BEST3, BET1, BET1L, BEX3, BFSP1, BHLHE40, BICD1, BICDL2, BICRAL, BIN3, BIRC3, BIRC6, BIRC7, BIVM, BLMH, BLOC1S1, BLOC1S2, BLTP3A, BLTP3B,
BMP2K, BMP3, BMP4, BMP7, BMP8A, BMP8B, BMPER, BMPR1A, BMPR1B, BMS1, BNC2, BNIP1, BOC, BOD1, BOD1L1, BOK, BOLA1, BOP1, BORCS7, BORCS7-ASMT, BORCS8, BPNT1, BPTF, BRAP, BRCA1,
BRD10, BRD2, BRD8, BRF2, BRI3, BRME1, BRMS1, BROX, BRPF1, BSCL2, BSDC1, BSG, BTAF1, BTBD1, BTBD10, BTBD18, BTBD19, BTBD3, BTD, BTF3, BTF3L4, BUD13, BUD23, BUD31, BZW1,
C10orf143, C10orf53, C10orf90, C11orf16, C11orf52, C11orf98, C12orf42, C12orf43, C12orf57, C12orf76, C14orf39, C14orf93, C16orf46, C16orf86, C17orf58, C17orf75, C18orf21, C19orf12, C19orf25, C19orf33, C19orf38, C19orf53, C1D, C1GALT1, C1GALT1C1,
C1GALT1C1L, C1orf116, C1orf174, C1orf210, C1orf216, C1orf50, C1orf52, C1orf53, C1orf56, C1orf87, C1QBP, C1QL1, C1QL4, C1R, C1RL, C1S, C20orf203, C20orf204, C20orf96, C21orf58, C21orf91, C22orf15, C22orf46P, C2CD2, C2CD2L,
C2CD4B, C2orf42, C2orf69, C2orf72, C2orf76, C2orf80, C2orf92, C3, C3orf36, C3orf49, C3orf62, C3orf85, C4orf33, C4orf36, C4orf51, C5AR1, C5orf15, C5orf22, C5orf34, C5orf47, C5orf63, C6orf132, C6orf141, C6orf89, C8G,
C8orf33, C8orf48, C8orf82, C8orf88, C9, C9orf40, C9orf85, CA1, CA11, CA12, CA13, CA14, CABLES1, CABLES2, CABP1, CABYR, CACFD1, CACHD1, CACNA1A, CACNA1B, CACNA1D, CACNA1G, CACNA1H, CACNA2D1, CACNB4,
CACNG5, CACNG8, CACYBP, CADM1, CADPS, CADPS2, CALB1, CALB2, CALCOCO1, CALCRL, CALD1, CALHM5, CALHM6, CALML4, CAMK2D, CAMK4, CAMKK1, CAMKK2, CAMLG, CAMTA1, CAND1, CANX, CAP1, CAP2, CAPG,
CAPN1, CAPN12, CAPN13, CAPN2, CAPN5, CAPNS1, CAPRIN1, CAPS2, CAPSL, CAPZA1, CAPZA2, CARD10, CARD19, CARD8, CARF, CARHSP1, CARINH, CARM1, CARMIL1, CARNMT1, CARS1, CARS2, CASC3, CASKIN2, CASP10,
CASP3, CASP6, CASP8, CAST, CASTOR1, CASTOR3P, CAT, CATSPER4, CATSPERD, CATSPERG, CAV1, CAV2, CBLN2, CBLN3, CBR3, CBR4, CBX3, CBX4, CBX5, CBX7, CBY1, CC2D1A, CC2D1B, CC2D2A, CCAR2,
CCDC106, CCDC107, CCDC12, CCDC121, CCDC122, CCDC124, CCDC127, CCDC13, CCDC136, CCDC138, CCDC141, CCDC142, CCDC144A, CCDC15, CCDC152, CCDC163, CCDC167, CCDC169, CCDC171, CCDC172, CCDC174, CCDC175, CCDC178, CCDC181, CCDC191,
CCDC192, CCDC25, CCDC32, CCDC33, CCDC34, CCDC39, CCDC40, CCDC43, CCDC47, CCDC57, CCDC59, CCDC60, CCDC61, CCDC62, CCDC66, CCDC69, CCDC71L, CCDC77, CCDC78, CCDC8, CCDC80, CCDC82, CCDC86, CCDC88A, CCDC88B,
CCDC88C, CCDC90B, CCDC92, CCDC93, CCDC97, CCER1, CCL2, CCN1, CCNA2, CCNB1, CCNB2, CCNC, CCND1, CCNDBP1, CCNE1, CCNG2, CCNH, CCNJL, CCNL1, CCNT1, CCNT2, CCR1, CCR10, CCR5, CCR7,
CCT2, CCT3, CCT6A, CCT7, CCT8, CCZ1B, CD109, CD200, CD247, CD248, CD2AP, CD300LG, CD34, CD37, CD40, CD52, CD58, CD59, CD6, CD72, CD74, CD9, CD99, CDC14A, CDC16,
CDC20B, CDC23, CDC25A, CDC25C, CDC34, CDC42EP1, CDC42EP3, CDC42EP4, CDC42SE1, CDC45, CDC73, CDCA2, CDCA7, CDCA7L, CDH10, CDH11, CDH2, CDH22, CDH23, CDH26, CDH9, CDHR3, CDIP1, CDK1, CDK10,
CDK11A, CDK11B, CDK12, CDK13, CDK14, CDK17, CDK18, CDK2, CDK2AP1, CDK2AP2, CDK3, CDK5R1, CDK5RAP1, CDK5RAP2, CDK5RAP3, CDK9, CDKL2, CDKL3, CDKL4, CDKL5, CDKN1A, CDKN1C, CDKN2AIP, CDKN2C, CDKN3,
CDO1, CDS1, CDS2, CDT1, CDX2, CDYL, CEACAM1, CEACAM21, CEACAM7, CEBPD, CELF2, CELF3, CELSR1, CELSR3, CEMIP, CEMIP2, CEMP1, CEND1, CENPA, CENPK, CENPO, CENPQ, CENPS, CENPS-CORT, CENPT,
CENPU, CENPV, CEP120, CEP131, CEP15, CEP162, CEP170, CEP250, CEP295, CEP41, CEP63, CEP70, CEP89, CEPT1, CER1, CERKL, CERS2, CERS5, CES2, CES5A, CFAP100, CFAP161, CFAP221, CFAP251, CFAP298,
CFAP299, CFAP300, CFAP36, CFAP410, CFAP418, CFAP45, CFAP46, CFAP52, CFAP54, CFAP57, CFAP61, CFAP74, CFAP97, CFDP1, CFL1, CGA, CGB7, CH25H, CHAC1, CHAF1A, CHCHD1, CHCHD4, CHCT1, CHD1L, CHD2,
CHD5, CHD9, CHDH, CHEK1, CHEK2, CHFR, CHGA, CHIC2, CHIT1, CHKA, CHMP1B, CHMP2A, CHMP3, CHMP4A, CHMP7, CHN1, CHN2, CHODL, CHP1, CHRDL2, CHRNA1, CHRNA2, CHRNA7, CHRNB1, CHRNB4,
CHRNE, CHST10, CHST11, CHST12, CHST15, CHST3, CHST8, CHTF18, CHTF8, CIAO2B, CIAPIN1, CIB2, CIB4, CIC, CIITA, CILK1, CILP, CILP2, CIMIP5, CIMIP6, CIPC, CIRBP, CIRSR, CIT, CKAP4,
CKS2, CLASP1, CLASP2, CLASRP, CLBA1, CLCN3, CLCN6, CLCN7, CLDN6, CLDN7, CLEC2L, CLIC1, CLIC4, CLIP1, CLK1, CLK3, CLMP, CLN6, CLN8, CLNK, CLOCK, CLP1, CLPB, CLPP, CLPS,
CLPSL2, CLPTM1L, CLSTN1, CLSTN2, CLTC, CLU, CLUH, CLUL1, CLYBL, CMC1, CMKLR2, CMPK2, CMTM3, CMTM4, CMTM7, CMTR2, CNBD2, CNBP, CNGA4, CNIH1, CNIH2, CNIH3, CNIH4, CNKSR3, CNMD,
CNN2, CNN3, CNOT10, CNOT11, CNOT12, CNOT2, CNOT4, CNOT6L, CNOT7, CNOT8, CNOT9, CNPY2, CNPY3, CNPY4, CNTD1, CNTLN, CNTN2, CNTNAP1, CNTNAP2, CNTRL, CNTROB, COA1, COA3, COA7, COBL,
COG3, COG4, COG6, COIL, COL10A1, COL14A1, COL16A1, COL18A1, COL19A1, COL1A1, COL1A2, COL21A1, COL25A1, COL2A1, COL5A2, COL6A5, COL9A1, COL9A2, COL9A3, COLQ, COMMD1, COMMD10, COMMD2, COMMD3, COMMD3-BMI1,
COMMD7, COMMD9, COMTD1, COP1, COPB2, COPG2, COPS2, COPS5, COPS6, COPS7B, COPZ1, COQ10A, COQ3, COQ4, COQ6, COQ7, COQ8B, COQ9, CORO1C, CORO2A, CORO7, CORO7-PAM16, COTL1, COX10, COX15,
COX16, COX19, COX5B, COX7A2, COX7A2L, COXFA4L3, CP, CPEB1, CPEB3, CPEB4, CPLANE1, CPLANE2, CPN1, CPNE1, CPNE2, CPNE3, CPNE4, CPSF1, CPSF4L, CPSF6, CPSF7, CPT1A, CPT1C, CPT2, CPTP,
CPVL, CPZ, CR1, CRABP2, CRACR2A, CRACR2B, CRADD, CRB1, CRB3, CRCP, CREB1, CREB5, CREBBP, CREBL2, CREBZF, CRELD1, CREM, CRHR1, CRIP3, CRIPTO, CRISPLD1, CRISPLD2, CRK, CRKL, CRLF3,
CRMP1, CROT, CRTAM, CRTAP, CRTC1, CRTC2, CRTC3, CRX, CRYBG2, CRYBG3, CRYM, CS, CSGALNACT1, CSH2, CSKMT, CSMD1, CSNK1A1, CSNK1E, CSNK1G2, CSNK2A1, CSPP1, CSRNP1, CSRNP2, CSRNP3, CST9,
CSTB, CSTF2T, CSTF3, CTBP2, CTC1, CTDNEP1, CTDSP2, CTDSPL, CTIF, CTNNA1, CTNNA2, CTNNBIP1, CTNNBL1, CTNND2, CTNS, CTPS1, CTSA, CTSK, CTSV, CTTN, CTTNBP2NL, CTU1, CUEDC2, CUL4A, CUL5,
CUL9, CUTA, CUTC, CUX1, CUZD1, CWC27, CWF19L1, CWF19L2, CXCL12, CXCL5, CXCL6, CXXC1, CXXC4, CXXC5, CYB561, CYB561D1, CYB561D2, CYB5A, CYB5B, CYB5D1, CYB5R2, CYB5R3, CYB5R4, CYB5R5, CYBRD1,
CYC1, CYCS, CYP1B1, CYP20A1, CYP2B6, CYP2U1, CYP46A1, CYP4B1, CYP4V2, CYREN, CYRIB, CYS1, CYTH3, CZIB, DAAM1, DAAM2, DAB1, DAB2IP, DAD1, DAG1, DAGLA, DAGLB, DALRD3, DAND5, DAOA,
DAP3, DAPK2, DARS1, DAW1, DAZAP2, DAZL, DBI, DBNDD1, DBNL, DBP, DBT, DCAF12, DCAF15, DCAF16, DCAF17, DCAF5, DCAF6, DCAKD, DCBLD1, DCK, DCLK1, DCP1A, DCP2, DCPH1, DCTD,
DCTN6, DCUN1D1, DCUN1D2, DCUN1D4, DDAH1, DDAH2, DDB1, DDHD1, DDIAS, DDIT3, DDR1, DDRGK1, DDX1, DDX10, DDX19A, DDX19B, DDX23, DDX25, DDX31, DDX3Y, DDX42, DDX46, DDX50, DDX52, DDX55,
DDX60L, DEDD, DEDD2, DEGS1, DEGS2, DEK, DELE1, DENND1A, DENND1B, DENND2A, DENND2B, DENND3, DENND4C, DENND6B, DENR, DEPDC5, DEPDC7, DEPP1, DERL1, DERPC, DESI1, DESI2, DET1, DEUP1, DGAT1,
DGCR8, DGKA, DGKB, DGKG, DGKI, DGKZ, DGLUCY, DHCR24, DHCR7, DHDDS, DHFR, DHFR2, DHODH, DHRS12, DHX16, DHX29, DHX32, DHX34, DHX40, DHX8, DHX9, DIAPH1, DIAPH3, DIDO1, DIPK2A,
DIS3, DIS3L2, DISP1, DIXDC1, DKFZp434P228, DKK2, DKKL1, DLEU7, DLG2, DLG4, DLG5, DLGAP2, DLGAP4, DLGAP5, DLL3, DLST, DLX4, DLX5, DMAC2, DMAC2L, DMAP1, DMC1, DMD, DMPK, DMRT2,
DMTF1, DNA2, DNAAF11, DNAAF19, DNAAF3, DNAAF4, DNAAF5, DNAAF8, DNAH1, DNAH12, DNAH14, DNAH2, DNAH9, DNAI2, DNAI4, DNAI7, DNAJA1, DNAJA2, DNAJA4, DNAJB1, DNAJB11, DNAJB13, DNAJB14, DNAJB2, DNAJB4,
DNAJB5, DNAJB6, DNAJC14, DNAJC17, DNAJC18, DNAJC19, DNAJC2, DNAJC24, DNAJC25, DNAJC25-GNG10, DNAJC27, DNAJC30, DNAJC7, DNAL4, DNALI1, DNASE2, DNER, DNHD1, DNLZ, DNM3, DNMBP, DNMT3A, DNPEP, DNPH1, DNTTIP1,
DNTTIP2, DOC2A, DOC2B, DOCK2, DOCK3, DOCK5, DOCK7, DOCK9, DOHH, DOK4, DOLK, DOP1A, DOT1L, DPAGT1, DPCD, DPEP1, DPF2, DPH1, DPH7, DPM2, DPM3, DPP10, DPP9, DPPA4, DPY19L1,
DPY19L3, DPY30, DPYSL2, DPYSL3, DR1, DRAM1, DRAM2, DRC12, DRC4, DRC5, DRC9, DRD3, DRD4, DRG2, DROSHA, DSC2, DSC3, DSCAML1, DSCC1, DSE, DST, DSTYK, DTD2, DTHD1, DTNA,
DTNB, DTWD2, DUS1L, DUS3L, DUSP1, DUSP11, DUSP13B, DUSP18, DUSP4, DUSP6, DUSP7, DUT, DVL3, DXO, DYDC1, DYDC2, DYM, DYNAP, DYNC1LI1, DYNC2I2, DYNLL1, DYNLL2, DYNLRB1, DYNLT2, DYNLT2B,
DYNLT5, DYRK1A, DYRK1B, DYRK4, DZANK1, DZIP1, E2F3, E2F5, EAF1, EAF2, EAPP, EARS2, EBF4, EBNA1BP2, EBPL, ECE1, ECE2, ECH1, ECHDC1, ECHDC2, ECPAS, ECT2L, EDAR, EDC4, EDEM2,
EDF1, EDIL3, EEF1A1, EEF1AKMT3, EEF1AKMT4, EEF1AKMT4-ECE2, EEF1D, EEF2, EEF2K, EEFSEC, EFCAB10, EFCAB7, EFHB, EFHC1, EFHD1, EFNA3, EFS, EFTUD2, EGFL7, EGFR, EGLN1, EGLN2, EGLN3, EGR3, EHBP1,
EHD1, EHD2, EHD3, EHMT1, EI24, EID1, EIF1, EIF1AD, EIF2A, EIF2AK1, EIF2AK3, EIF2B1, EIF2B3, EIF2B4, EIF2D, EIF2S3, EIF3A, EIF3B, EIF3D, EIF3F, EIF3G, EIF4A2, EIF4A3, EIF4E, EIF4E1B,
EIF4E3, EIF4EBP1, EIF4EBP3, EIF4ENIF1, EIF4G2, EIF5, EIF5A, EIF5A2, EIF5B, ELAC1, ELAVL1, ELAVL2, ELF1, ELF3, ELFN1, ELL2, ELMO1, ELMOD2, ELN, ELOB, ELOC, ELOF1, ELOVL1, ELOVL3, ELOVL4,
ELOVL7, ELP2, ELP4, ELP5, ELP6, EMC1, EMC10, EMC2, EMC3, EMC4, EMC6, EMC9, EME1, EMILIN2, EML1, EML2, EML4, EML6, EMP2, EMSY, ENAH, ENDOU, ENG, ENGASE, ENKD1,
ENKUR, ENO1, ENOPH1, ENOSF1, ENPP3, ENSA, ENTPD2, ENTPD5, ENTPD8, ENTREP3, EOGT, EOLA2, EP300, EP400P1, EPB41, EPB41L1, EPB41L4A, EPB41L4B, EPCAM, EPDR1, EPG5, EPHA1, EPHA10, EPHA2, EPHA6,
EPHA8, EPHB1, EPHB3, EPHX2, EPM2A, EPM2AIP1, EPN1, EPN3, EPOR, EPPK1, EPRS1, EPS8L1, EPS8L2, ERBB4, ERBIN, ERC1, ERC2, ERCC1, ERCC3, ERGIC1, ERGIC2, ERGIC3, ERI1, ERI3, ERLIN1,
ERMARD, ERMN, ERMP1, ERP27, ERV3-1, ERVK3-1, ESCO1, ESCO2, ESF1, ESR2, ESRP1, ESRP2, ESRRG, ESYT1, ESYT2, ETFBKMT, ETFDH, ETFRF1, ETNK1, ETNK2, ETV1, ETV2, ETV3, ETV4, ETV5,
ETV6, EVC, EVI5, EVL, EWSR1, EXD1, EXD2, EXD3, EXO5, EXOC1, EXOC5, EXOC7, EXOG, EXOSC2, EXOSC3, EXOSC6, EXOSC7, EXOSC8, EXOSC9, EXTL2, EXTL3, EYA1, EYA2, EYA3, EZH2,
EZR, F11R, F2, F2RL1, F3, F5, FAAP100, FAAP20, FAAP24, FABP3, FABP5, FABP6, FADS1, FADS2, FAF2, FAM110C, FAM111A, FAM111B, FAM114A2, FAM117A, FAM120B, FAM120C, FAM131A, FAM131C, FAM13A,
FAM13B, FAM161B, FAM168B, FAM174A, FAM174C, FAM177A1, FAM177B, FAM181B, FAM187A, FAM218A, FAM222A, FAM222B, FAM227A, FAM228B, FAM241A, FAM47E, FAM50B, FAM53C, FAM76A, FAM78A, FAM81B, FAM89B, FAM8A1, FAN1, FANCA,
FANCC, FANCD2, FANCE, FANCI, FAR2, FARP1, FARP2, FARS2, FARSA, FASTKD1, FASTKD2, FASTKD5, FAT1, FAT3, FAT4, FAXDC2, FBF1, FBH1, FBL, FBLIM1, FBLN1, FBLN2, FBLN7, FBN2, FBP1,
FBXL12, FBXL13, FBXL15, FBXL17, FBXL18, FBXL19, FBXL3, FBXL5, FBXL6, FBXL7, FBXL9P, FBXO15, FBXO16, FBXO2, FBXO21, FBXO22, FBXO24, FBXO27, FBXO3, FBXO30, FBXO31, FBXO36, FBXO38, FBXO41, FBXO44,
FBXO46, FBXO9, FBXW11, FBXW5, FBXW7, FBXW9, FCF1, FCGRT, FCHO1, FCHO2, FCSK, FDFT1, FDPS, FDX2, FDXR, FECH, FEM1A, FEM1B, FEM1C, FEN1, FER, FERD3L, FERMT1, FERMT2, FERRY3,
FEZ1, FEZ2, FGD3, FGD4, FGD6, FGF10, FGF18, FGF7, FGFR1, FGFR2, FGFR3, FHAD1, FHDC1, FHIP1B, FHOD3, FIBP, FIGN, FILIP1, FIP1L1, FIRRM, FIS1, FITM2, FKBP10, FKBP11, FKBP14,
FKBP15, FKBP1A, FKBP2, FKBP5, FKBP7, FLII, FLNB, FLOT2, FLRT3, FLT1, FLT3, FLT4, FLVCR1, FLVCR2, FLYWCH2, FMN1, FMNL2, FMNL3, FN3K, FNDC1, FNDC11, FNDC3A, FNDC3B, FNDC5, FNTA,
FOSB, FOSL2, FOXA1, FOXA3, FOXJ2, FOXJ3, FOXK2, FOXL1, FOXN2, FOXN3, FOXO3, FOXO6, FOXP1, FOXP2, FOXP4, FOXRED1, FRA10AC1, FRAS1, FREM3, FRG1, FRMD3, FRMD4A, FRMD4B, FRMD5, FRS3,
FRZB, FSCN1, FSD1L, FST, FUBP1, FUBP3, FUOM, FUT8, FUT9, FUZ, FXN, FXYD3, FXYD5, FXYD6, FYN, FYRD1, FYTTD1, FZD1, FZD2, FZD4, FZD6, G2E3, G3BP2, G6PC3, G6PD,
GAB1, GABARAPL2, GABBR1, GABPA, GABPB1, GABPB2, GABRA5, GABRB3, GABRP, GAD1, GADD45B, GADD45G, GADD45GIP1, GAK, GAL3ST1, GAL3ST4, GALC, GALE, GALK1, GALK2, GALNT12, GALNT13, GALNT17, GALNT3, GALNT6,
GALNTL6, GALT, GAN, GANC, GARIN5A, GARNL3, GARRE1, GARS1, GART, GAS2L1, GAS2L3, GAS7, GATAD2A, GATC, GATD1, GBA1, GBX2, GCFC2, GCNT1, GCNT2, GCSH, GDAP2, GDF15, GDF5, GDPD1,
GEMIN5, GEMIN6, GEMIN8, GET3, GET4, GFAP, GFER, GFI1B, GFM1, GFM2, GFPT1, GFRA1, GFUS, GGA1, GGA2, GGA3, GGH, GGNBP2, GGPS1, GGT7, GH2, GHRHR, GID8, GIGYF2, GINS3,
GIPC2, GIT1, GJC1, GKAP1, GLB1L, GLCE, GLG1, GLI3, GLI4, GLIPR1L1, GLIPR1L2, GLMP, GLOD4, GLOD5, GLRA3, GLT8D1, GLT8D2, GLTP, GLUL, GLYATL1, GLYCTK, GLYR1, GMCL1, GMFB, GMIP,
GMNN, GMPPB, GMPS, GNA14, GNAI2, GNAL, GNAO1, GNAQ, GNAS, GNAT1, GNAT2, GNB1, GNB5, GNG2, GNG4, GNG5, GNG8, GNGT2, GNL2, GNL3L, GNPDA2, GNPTG, GNS, GOLGA1, GOLGA2,
GOLGA4, GOLGA8A, GOLIM4, GOLPH3, GOLPH3L, GOLT1B, GON4L, GON7, GORAB, GOSR1, GOSR2, GPAA1, GPALPP1, GPAT3, GPAT4, GPATCH2, GPATCH3, GPBP1, GPBP1L1, GPC2, GPD2, GPHN, GPKOW, GPM6A, GPM6B,
GPN1, GPN3, GPR107, GPR108, GPR137, GPR139, GPR141, GPR155, GPR156, GPR158, GPR160, GPR19, GPR21, GPR35, GPR37L1, GPR39, GPR68, GPR78, GPRC5B, GPRC5C, GPRIN2, GPS2, GPSM3, GPX1, GPX3,
GPX7, GPX8, GRAMD1A, GRAMD1B, GRAMD1C, GRAMD2A, GRAMD2B, GRB2, GREB1, GREM1, GRHL2, GRHL3, GRIA2, GRID2, GRIK4, GRIK5, GRIN2A, GRIN2B, GRK2, GRK4, GRM4, GRM8, GRWD1, GSAP, GSDMD,
GSK3A, GSKIP, GSN, GSPT2, GSR, GSTCD, GSTM3, GSTO1, GSTZ1, GTF2A1, GTF2H2C, GTF2H3, GTF2H4, GTF3C3, GTF3C5, GTF3C6, GTPBP10, GTPBP2, GTPBP3, GTPBP6, GUK1, GULP1, GUSB, GVQW3, GZF1,
H1-10, H1-3, H1-5, H2AC11, H2AC12, H2AC14, H2AC20, H2AC4, H2AC6, H2AX, H2BC11, H2BC12, H2BC13, H2BC14, H2BC15, H2BC18, H2BC21, H2BC4, H3-3A, H3C1, H4C1, HAAO, HACD2, HACD4, HACL1,
HACL2, HADH, HADHA, HADHB, HAGHL, HAPLN1, HAPLN4, HARS1, HARS2, HAS1, HAS2, HAS3, HASPIN, HAUS5, HAUS7, HAUS8, HBP1, HBS1L, HCCS, HCFC1R1, HCFC2, HCN1, HCN4, HDAC1, HDAC10,
HDAC11, HDAC2, HDAC3, HDAC5, HDAC7, HDGF, HDGFL2, HDGFL3, HDHD3, HDHD5, HDLBP, HEATR1, HEATR5A, HEATR6, HECTD4, HECW1, HELB, HELLS, HELZ, HEMK1, HEMK2, HENMT1, HERC3, HERC5, HERPUD1,
HERPUD2, HES6, HESX1, HEXIM1, HEY2, HGH1, HHATL, HHEX, HHIP, HIBCH, HID1, HIF3A, HIGD1A, HIGD2B, HILPDA, HINFP, HINT3, HIP1, HIP1R, HIPK1, HIRA, HIRIP3, HIVEP1, HIVEP3, HJV,
HLA-DMA, HLA-F, HLCS, HLF, HM13, HMBOX1, HMCN1, HMG20B, HMGB1, HMGCL, HMGCS1, HMGN1, HMGN2, HMGN3, HMGXB3, HMMR, HMOX2, HNF4G, HNRNPA1, HNRNPA2B1, HNRNPC, HNRNPDL, HNRNPF, HNRNPH3, HNRNPK,
HNRNPM, HNRNPU, HNRNPUL1, HNRNPUL2, HNRNPUL2-BSCL2, HOMER1, HOMER2, HOMER3, HOOK3, HOXA1, HOXA5, HOXC5, HOXD10, HOXD13, HP1BP3, HPCAL1, HPD, HPDL, HPS1, HPS4, HPS6, HRG, HRH2, HS3ST3B1, HSCB,
HSD11B1L, HSD17B12, HSD17B14, HSD17B4, HSD17B8, HSD3B7, HSF1, HSP90AA1, HSP90B1, HSPA12B, HSPA4, HSPA5, HSPA6, HSPA8, HSPA9, HSPB6, HSPB9, HSPBAP1, HSPD1, HSPE1, HSPE1-MOB4, HSPG2, HSPH1, HTATSF1, HTD2,
HTR3A, HTR5A, HTRA2, HUS1, HYAL2, HYCC2, HYDIN, HYI, HYOU1, IARS1, IARS2, IBTK, ICAM1, ID1, IDE, IDH1, IDH3B, IDO1, IDO2, IER3, IER5, IER5L, IFI16, IFI30, IFI35,
IFITM2, IFNAR1, IFNGR1, IFNGR2, IFNK, IFNLR1, IFRD2, IFT122, IFT43, IFT52, IFT56, IFT70A, IFT74, IFT81, IFTAP, IGDCC3, IGDCC4, IGF1R, IGF2BP1, IGFBP3, IGFBP4, IGFL4, IGFLR1, IGHMBP2, IGLV6-57,
IGSF21, IGSF8, IGSF9, IKBKE, IKBKG, IKZF3, IKZF4, IL11, IL11RA, IL17C, IL17RB, IL17RD, IL18R1, IL1RAP, IL1RAPL2, IL20, IL23A, IL34, IL4R, IL5RA, IL6, ILF3, IMMP1L, IMP3, IMPA1,
IMPA2, IMPACT, IMPDH1, IMPDH2, INAFM1, INAVA, ING1, ING2, ING4, INHBA, INHBE, INKA2, INO80, INO80B, INO80B-WBP1, INO80E, INPP5A, INSL6, INSYN2B, INTS1, INTS10, INTS11, INTS12, INTS14, INTS2,
INTS3, INTS4, INTS5, INTS6, INTS6L, INTS8, INTS9, INTU, IP6K2, IPCEF1, IPO13, IPO4, IPO5, IPO9, IQCB1, IQCH, IQGAP1, IQGAP2, IQSEC1, IRAK1, IREB2, IRF1, IRF2BP1, IRF2BP2, IRF6,
IRF7, IRF8, IRS2, ISCA2, ISCU, ISG15, ISG20, ISG20L2, ISLR, ISLR2, ISM2, ISY1, ISYNA1, ITFG1, ITFG2, ITGA2B, ITGA3, ITGA6, ITGA7, ITGAE, ITGAV, ITGB1, ITGB1BP2, ITGB3, ITGB3BP,
ITGB4, ITGB5, ITIH5, ITPA, ITPKC, ITPR1, ITPR3, ITPRID1, ITPRIP, ITPRIPL1, ITPRIPL2, ITSN1, ITSN2, IVNS1ABP, IZUMO1, JADE1, JAK2, JARID2, JDP2, JKAMP, JMJD1C, JMJD4, JMJD8, JOSD2, JPH1,
JPH3, JPH4, JPT1, JRK, JRKL, JTB, JUND, KANK1, KANK2, KANSL1, KANSL1L, KANSL2, KANSL3, KARS1, KAT2A, KAT6B, KAT7, KATNAL1, KATNAL2, KATNB1, KATNIP, KBTBD11, KBTBD2, KBTBD4, KBTBD7,
KCMF1, KCNAB1, KCNAB2, KCNC2, KCNK1, KCNK2, KCNK5, KCNK6, KCNN2, KCNQ3, KCNS2, KCP, KCTD1, KCTD10, KCTD15, KCTD17, KCTD19, KCTD20, KCTD5, KCTD8, KCTD9, KDELR2, KDELR3, KDF1, KDM2B,
KDM3A, KDM4C, KDM8, KEAP1, KHDC1, KHDC4, KHNYN, KHSRP, KIAA0232, KIAA0319, KIAA0319L, KIAA0408, KIAA0513, KIAA0586, KIAA0753, KIAA0825, KIAA1191, KIAA1217, KIAA1328, KIAA1586, KIAA1671, KIAA2013, KICS2, KIF11, KIF12,
KIF18B, KIF20A, KIF20B, KIF3C, KIF9, KIFAP3, KIFBP, KIFC1, KIFC3, KIT, KLC1, KLC2, KLF10, KLF11, KLF13, KLHDC10, KLHDC3, KLHDC4, KLHDC9, KLHL10, KLHL11, KLHL14, KLHL18, KLHL20, KLHL21,
KLHL28, KLHL32, KLHL4, KLHL5, KLHL6, KLHL9, KLK4, KLKB1, KLRG1, KMT2B, KMT5B, KMT5C, KNG1, KNL1, KNSTRN, KPNA4, KPNA5, KPNB1, KRABD3, KRABD4, KRR1, KRT15, KRT18, KRT19, KRT23,
KRT7, KRTAP13-3, KRTCAP2, KSR1, KSR2, KTN1, KXD1, KY, KYAT1, KYAT3, L2HGDH, L3HYPDH, L3MBTL2, L3MBTL4, LACC1, LACTB2, LAG3, LAMA2, LAMB1, LAMC1, LAMC2, LAMC3, LAMP5, LAMTOR2, LAMTOR3,
LAMTOR5, LANCL1, LAP3, LAPTM4A, LARGE1, LARGE2, LARP1, LARP4, LARP7, LARS1, LAS1L, LATS1, LATS2, LAYN, LBH, LBHD1, LCA5L, LCK, LCOR, LCP2, LDAF1, LDB3, LDHC, LDHD, LDLR,
LDLRAD3, LDLRAD4, LEFTY1, LEKR1, LEMD2, LEO1, LEPR, LEPROT, LETM2, LETMD1, LFNG, LGALS8, LGALSL, LGI1, LGI4, LGR4, LGR5, LGR6, LHCGR, LHPP, LHX1, LHX4, LIAS, LIMA1, LIMCH1,
LIMD1, LIMS1, LIN28B, LIN52, LIN54, LIN7C, LINC02961, LIPA, LIPE, LIPG, LIPT1, LIPT2, LITAF, LIX1, LLGL1, LLGL2, LLPH, LMAN1, LMAN2, LMAN2L, LMBR1, LMBRD1, LMCD1, LMF2, LMNB1,
LMNTD2, LMO3, LMO4, LMO7, LMO7DN, LMTK2, LMTK3, LNP1, LNPK, LOC102723971, LOC730098, LONP1, LONP2, LONRF1, LPAR3, LPAR6, LPCAT4, LPIN1, LRATD2, LRBA, LRCH3, LRCH4, LRFN2, LRFN4, LRIG3,
LRMDA, LRP1B, LRP4, LRP6, LRPAP1, LRR1, LRRC14, LRRC23, LRRC31, LRRC36, LRRC37A3, LRRC40, LRRC41, LRRC43, LRRC4C, LRRC56, LRRC8A, LRRC8B, LRRC8C, LRRC8D, LRRCC1, LRRFIP2, LRRTM3, LRRTM4, LSG1,
LSM10, LSM12, LSM14A, LSM2, LSM4, LSM7, LSR, LTAP1, LTBP2, LTBP3, LTBP4, LTBR, LTO1, LTV1, LUC7L, LUC7L3, LY6K, LY75, LYPD3, LYPD6B, LYPLA1, LYPLAL1, LYRM4, LYRM7, LYRM9,
LYSET, LYSMD1, LYSMD3, LZIC, LZTR1, LZTS2, LZTS3, M6PR, MACF1, MACROH2A1, MAD2L1BP, MAD2L2, MAEA, MAF, MAF1, MAFA, MAFB, MAFG, MAGED1, MAGED2, MAGI1, MAGI2, MAGOH, MAGOHB, MAJIN,
MAK16, MALRD1, MALSU1, MALT1, MAML2, MAML3, MAMLD1, MAN1A2, MAN1C1, MAN2B1, MAN2C1, MANBAL, MAP1A, MAP1B, MAP1LC3A, MAP1LC3B, MAP2, MAP2K4, MAP2K5, MAP2K6, MAP2K7, MAP3K10, MAP3K11, MAP3K12, MAP3K15,
MAP3K3, MAP3K6, MAP3K9, MAP4, MAP4K1, MAP4K4, MAP4K5, MAP7, MAP7D1, MAP9, MAPK10, MAPK15, MAPK6, MAPK7, MAPK8IP3, MAPKAP1, MAPKAPK3, MAPKAPK5, MAPKBP1, MAPT, MARCHF5, MARCHF6, MARCHF8, MARK3, MARS1,
MARVELD1, MARVELD2, MARVELD3, MASP2, MAST1, MAST2, MAST4, MAT2A, MAT2B, MATCAP2, MATK, MATN1, MATR3, MAU2, MAVS, MAZ, MBD1, MBD3, MBD5, MBD6, MBIP, MBNL3, MBP, MBTD1, MC1R,
MC5R, MCAT, MCF2L, MCF2L2, MCL1, MCM2, MCM3AP, MCM8, MCMBP, MCRIP2, MCRS1, MCTP1, MCTS1, MCU, MCUB, MDC1, MDFI, MDGA1, MDH1, MDH1B, MDK, MDM2, MDM4, ME3, MEA1,
MECOM, MED12L, MED13, MED13L, MED14, MED18, MED21, MED22, MED23, MED24, MED26, MED27, MED29, MED8, MEDAG, MEF2C, MEF2D, MEGF10, MEGF8, MEGF9, MEIOC, MEIS2, MEPCE, MEST, MET,
METAP1, METTL1, METTL13, METTL16, METTL18, METTL21A, METTL25, METTL25B, METTL26, METTL27, METTL2A, METTL2B, METTL3, METTL5, METTL6, METTL8, MEX3C, MFAP1, MFAP2, MFAP3, MFAP3L, MFAP4, MFF, MFGE8, MFHAS1,
MFN1, MFNG, MFSD11, MFSD8, MGA, MGAT1, MGAT4B, MGAT5B, MGME1, MGRN1, MGST1, MIA2, MIA3, MIB1, MIB2, MICAL2, MICALL1, MICB, MICOS10, MICOS10-NBL1, MICOS13, MICU1, MIDN, MIEF2, MIER1,
MIGA1, MINAR2, MINDY2, MINK1, MINPP1, MIOS, MIPOL1, MIR9-1HG, MISO1, MKLN1, MKNK1, MKRN1, MKRN2, MLEC, MLF2, MLH1, MLLT1, MLLT10, MLST8, MLX, MMAA, MMACHC, MMEL1, MMP10, MMP14,
MMP15, MMP16, MMP17, MMP25, MMP26, MMRN2, MMUT, MNAT1, MND1, MOB1A, MOB1B, MOB3B, MOB4, MOBP, MOCOS, MOCS1, MOGS, MOK, MON1B, MORC2, MORC3, MORF4L1, MORF4L2, MORN1, MOSMO,
MOSPD3, MOV10, MOXD1, MPC2, MPHOSPH6, MPI, MPLKIP, MPND, MPP1, MPPE1, MPST, MPV17L2, MPZL1, MPZL2, MPZL3, MRFAP1, MRM2, MRM3, MRO, MROH5, MRPL1, MRPL13, MRPL15, MRPL17, MRPL18,
MRPL20, MRPL21, MRPL27, MRPL3, MRPL33, MRPL35, MRPL36, MRPL37, MRPL38, MRPL39, MRPL4, MRPL40, MRPL44, MRPL45, MRPL47, MRPL48, MRPL50, MRPL52, MRPL53, MRPL54, MRPL57, MRPL58, MRPL9, MRPS10, MRPS11,
MRPS12, MRPS15, MRPS16, MRPS17, MRPS22, MRPS27, MRPS31, MRPS34, MRPS6, MRRF, MRTFA, MRTFB, MRTO4, MS4A6E, MSANTD2, MSANTD3, MSANTD4, MSC, MSH2, MSH3, MSH5, MSI1, MSI2, MSL1, MSMO1
